Organism: Homo sapiens
Source: miEAA, miRPathDB GO Biological process mature

microRNAs (3):
hsa-miR-29c-3p hsa-miR-4690-5p hsa-miR-4799-5p

microRNA set: regulation of aldosterone biosynthetic process
